Organism: Mus musculus
Source: Mouse Genome Informatics, Mammalian Phenotype annotations of single-gene genotypes

Genes whose perturbation gives this phenotype (3):
- Tnk2 (tyrosine kinase, non-receptor, 2): Tnk2<tm1.2Npma>/Tnk2<tm1.2Npma> PMID:36376335
- Trim29 (tripartite motif-containing 29): Trim29<tm1a(EUCOMM)Wtsi>/Trim29<tm1a(EUCOMM)Wtsi> PMID:38664417
- Ube2s (ubiquitin-conjugating enzyme E2S): Ube2s<tm1.1Smoc>/Ube2s<tm1.1Smoc> PMID:32814047

Phenotype: increased interferon level
more than the normal levels of of interferons
Identifier: MP:0014435
Synonyms: elevated interferon level
Parent terms: is a abnormal interferon level; is a increased cytokine level
